Gene list: GOMF_LONG_CHAIN_FATTY_ALDEHYDE_DEHYDROGENASE_NADPLUS_ACTIVITY
Species: Homo sapiens
Database: MSigDB 2026.2.Hs, GO molecular function
Description: long-chain fatty aldehyde dehydrogenase (NAD+) activity
Exact source: GO:0050061

Members (5):
ALDH3A2, ADH4, ADH5, ALDH3B2, ALDH3B1
